Organism: Homo sapiens
Source: ChEA3 tissue library, colon
Content: genes co-expressed with the factor in samples of this tissue

Co-expressed genes (300):
KDM6B, GPR183, CCL3L1, ZNF331, RP11-34E5.4, CD80, NR4A2, CH17-8C20.5, NONOP2, AC010733.5, MPEG1, RAPGEF1, SERPINB9, IL1B, CD83, SFMBT2, FCER1A, HLA-DRB4, HLA-DMA, NR4A3, PRDM1, HLA-DRA, RP11-470B22.1, HLA-DPB1, C5orf58,
ADA2, KLF3P1, PSMD8P1, OR5B21, PLAUR, RP11-925D8.3, CCR5, RP11-638I2.10, LIPN, RP11-254B13.4, TTYH2, SH2B3, GPR132, NLRP3, ASTL, HLA-DOA, HLA-DQB1, OR52J1P, PHACTR1, CLEC4F, MTND5P32, MTCYBP23, GAB2, RP11-12A2.1, C17orf107,
TNFAIP3, CIITA, RPS26P21, MTCYBP3, CD1C, EIF4EP1, QRSL1P3, MTND1P5, CD86, CYRIA, GCNT1P3, RPL32P1, CD1B, RCBTB2P1, EDEM1, ZEB2, DOCK10, ETV6, LCP2, CCRL2, DNAJC19P5, ARHGEF6, CCL3L3, CXCR4, NANOGP4,
ADGRE4P, MS4A14, ZMIZ1, FCGR2C, PFKFB3, MTATP6P14, MRPL37P1, EGR2, SLED1, HLA-DPA1, MTCO3P23, KRTAP4-2, OLR1, AC013264.1, MTRNR2L11, IL10RA, PDLIM1P4, CAP2P1, RP11-848G14.5, CYSLTR2, RP11-404O13.4, SCN4B, SAMHD1, PTGS2, NFATC2,
YBX1P8, AOAH, TBC1D9, SLC15A3, OR2B11, FLT3, HIVEP1, FPR3, EMILIN2, KLHL6, RP11-10L12.2, PTPRE, HIVEP3, FOSL2, CSF1R, GPRIN3, LDLRAD4, NAMPTP1, RPS16P5, IRF8, ZFP36, CD72, OR2T7, NAMPT, RP11-95M15.2,
HLA-DRB1, DOCK2, HIVEP2, RP13-128O4.3, RP13-228J13.8, RP11-144G6.13, ARL4C, ETV3, CD4, JARID2, CCL3, FGD2, GPR84, CCL22, HLA-DMB, ZNF415P1, ATP8B4, NFKBIA, CD300LB, WDFY4, RUNX3, MTCO1P4, GNGT2, CACNA2D3, HLA-DRB9,
CD1E, C9orf72, IRAK2, RP11-456P18.2, TTC21A, FCGR2B, ICAM1, ELMO1, IL20, AHR, RP11-153M7.1, RP11-398A8.1, RPS2P44, ZSWIM6, LY86, TET2, NDEL1, SLAMF7, FCHSD2, NAP1L4P1, SRGN, PRMT9, ATXN7, GRK3, RASGEF1B,
RP11-507K12.1, TLR2, ST8SIA4, NCKAP1L, MTCO3P31, PIK3R5, DENND4A, RP11-571F15.2, CREM, HLA-DPA2, CPVL, KCTD9P1, TIFAB, SLAMF8, BHLHE40, CD101, PNRC1, RP11-444K7.8, PLA2G7, CRLF2, HIPK1, SEMA4A, IFI30, CTB-83J4.3, IL18BP,
RP1-319M7.2, RP11-277I20.3, CHMP1B, CNGA4, RP11-674I16.1, TRAF1, TP53BP2, NCOA3, NFKBIZ, LY9, PDE4A, TMEM273, ITGA4, PHACTR2P1, MYCL, CCR7, SH3BP5, TAF9BP1, EPGN, TDRD6, MTCO1P1, BACH1, CCL4L2, RP13-228J13.6, OR13F1,
TASL, RPS23P8, DAPP1, ADAM28, NME8, OR2G1P, SLFN11, MARK2P8, DISC1, GOLGA8N, FGL2, IRAK3, LILRA1, SMCR8, LRRC18, PIK3CG, IKZF1, AC079325.6, MTATP6P17, BCL2A1, RP11-404F10.6, ZNF267, OR7E100P, GNA13, RP11-170L3.4,
SDS, STAT5A, TET3, DAPK1, NFKBIE, SUSD6, CYLD, MTND5P2, CCL4, MOB3A, STK17B, CLEC7A, ICOSLG, SSH2, KDM2A, CD48, SIPA1L1, SSX5, NUCLEOLINP2, TLR6, FMNL3, FAM180B, DOCK8, RP11-191A15.4, SAMSN1,
C5AR1, GAS7, BCL2L11, MRC1, GAB3, ITSN2, RP11-575G13.2, RUBCN, JMJD1C, AL049758.2, CYBB, C10orf71, PTPRC, CD93, FNBP1, PRMT2IP, RP11-572H4.1, NINJ1, FOXO1, LILRB1, RP11-460E7.8, PREX1, MTND4P22, SDCBPP1, RNF19B

Transcription factor: NFKB1 (nuclear factor kappa B subunit 1)
